# medulloblastoma cell

Organism: Homo sapiens
Source: Harmonizome dataset TISSUES Curated Tissue Protein Expression Evidence Scores
Set type: tissue
Association: protein-tissue associations by integrating evidence from manual literature curation
Measurement: association by literature curation

A cell of a malignant, highly radiosensitive cerebellar tumor composed of undifferentiated neuroglial cells. (BRENDA Tissue and Enzyme Source Ontology, BTO_0001757)

Genes (7):
BAP1 CIZ1 ELAVL2 JKAMP MACROH2A1 SRRM4 ZIC4
